# GM1 gangliosidosis type 3

Organism: Caenorhabditis elegans
Source: Alliance of Genome Resources disease annotations
Evidence codes: IEA electronic annotation

A GM1 gangliosidosis that is characterized by neurodegeneration and mild skeletal changes and with age at onset ranges from 3 to 30 years.

Associated genes (1):
- bgal-1 (Beta-galactosidase): implicated via orthology, IEA based on GLB1 (Hsa)

Identifier: DOID:0080489
Synonyms: adult GM1 gangliosidosis; adult-onset GM1 gangliosidosis; Gangliosidosis, Generalized GM1, Adult Type; Gangliosidosis, Generalized GM1, Chronic Type; Gangliosidosis, Generalized GM1, Type 3; Gangliosidosis, Generalized GM1, Type III
Parent terms: is a GM1 gangliosidosis
